Organism: Homo sapiens
Source: Enrichr library GO Molecular Function 2026
Set type: genes annotated to a Gene Ontology molecular function
Resource: http://www.geneontology.org/

Genes (27):
- ANXA11 (annexin A11)
- ATP1B1 (ATPase Na+/K+ transporting subunit beta 1)
- B2M (beta-2-microglobulin)
- CD4 (CD4 molecule)
- CD74 (CD74 molecule)
- CD81 (CD81 molecule)
- HLA-DMA (major histocompatibility complex, class II, DM alpha)
- HLA-DMB (major histocompatibility complex, class II, DM beta)
- HLA-DOA (major histocompatibility complex, class II, DO alpha)
- HLA-DOB (major histocompatibility complex, class II, DO beta)
- HLA-DPA1 (major histocompatibility complex, class II, DP alpha 1)
- HLA-DPB1 (major histocompatibility complex, class II, DP beta 1)
- HLA-DQA1 (major histocompatibility complex, class II, DQ alpha 1)
- HLA-DQA2 (major histocompatibility complex, class II, DQ alpha 2)
- HLA-DQB1 (major histocompatibility complex, class II, DQ beta 1)
- HLA-DQB2 (major histocompatibility complex, class II, DQ beta 2)
- HLA-DRA (major histocompatibility complex, class II, DR alpha)
- HLA-DRB1 (major histocompatibility complex, class II, DR beta 1)
- HLA-DRB3 (major histocompatibility complex, class II, DR beta 3)
- HLA-DRB4 (major histocompatibility complex, class II, DR beta 4)
- HLA-DRB5 (major histocompatibility complex, class II, DR beta 5)
- HSP90AA1 (heat shock protein 90 alpha family class A member 1)
- HSP90AB1 (heat shock protein 90 alpha family class B member 1)
- HSPA8 (heat shock protein family A (Hsp70) member 8)
- MS4A1 (membrane spanning 4-domains A1)
- PKM (pyruvate kinase M1/2)
- YWHAE (tyrosine 3-monooxygenase/tryptophan 5-monooxygenase activation protein epsilon)

Gene list: MHC Class II Protein Complex Binding (GO:0023026)
